Organism: Homo sapiens
Source: miEAA, GO Annotations indirect mature

microRNAs (8):
hsa-miR-935, hsa-miR-652-3p, hsa-miR-18a-3p, hsa-miR-193b-3p, hsa-miR-423-3p, hsa-miR-25-3p, hsa-miR-342-3p, hsa-miR-100-5p

microRNA set: positive regulation of intrinsic apoptotic signaling pathway in response to DNA damage by p53 class mediator (GO:1902167)
